# potassium ion transport

Organism: Xenopus tropicalis
Source: Gene Ontology annotations
Aspect: biological process
Evidence codes: IBA biological aspect of ancestor; IEA electronic annotation; ISS sequence or structural similarity

The directed movement of potassium ions (K+) into, out of or within a cell, or between cells, by means of some agent such as a transporter or pore.

Genes annotated directly (1):
- slc17a7 (solute carrier family 17 (vesicular glutamate transporter), member 7): acts upstream of or within, ISS

Genes annotated directly: acts upstream of or within, IEA (92):
- abcc8 (ATP binding cassette subfamily C member 8)
- abcc9 (ATP binding cassette subfamily C member 9)
- atp12al (ATPase, H+/k+ transporting, nongastric, alpha polypeptide like)
- atp1a1 (ATPase Na+/K+ transporting subunit alpha 1)
- atp1a2 (ATPase, Na+/K+ transporting, alpha 2 polypeptide)
- atp1a3 (ATPase, Na+/K+ transporting, alpha 3 polypeptide)
- atp1b1 (ATPase Na+/K+ transporting subunit beta 1)
- atp1b2 (ATPase, Na+/K+ transporting, beta 2 polypeptide)
- atp1b3 (ATPase Na+/K+ transporting subunit beta 3)
- atp1b4 (ATPase, Na+/K+ transporting, beta 4 polypeptide)
- atp4a (ATPase H+/K+ transporting subunit alpha)
- atp4b (ATPase H+/K+ transporting subunit beta)
- cnga2 (cyclic nucleotide gated channel alpha 2)
- cnga3 (cyclic nucleotide gated channel alpha 3)
- cnga4 (cyclic nucleotide gated channel alpha 4)
- hcn1 (hyperpolarization activated cyclic nucleotide gated potassium channel 1)
- hcn2 (hyperpolarization activated cyclic nucleotide gated potassium channel 2)
- kcna1 (potassium channel, voltage gated shaker related subfamily A, member 1)
- kcna10 (potassium channel, voltage gated shaker related subfamily A, member 10)
- kcna2 (potassium channel, voltage gated shaker related subfamily A, member 2)
- kcna3 (potassium channel, voltage gated shaker related subfamily A, member 3)
- kcna4 (potassium voltage-gated channel subfamily A member 4)
- kcna5 (potassium channel, voltage gated shaker related subfamily A, member 5)
- kcna6 (potassium channel, voltage gated shaker related subfamily A, member 6)
- kcna7 (potassium channel, voltage gated shaker related subfamily A, member 7)
- kcnab1 (potassium channel, voltage gated subfamily A regulatory beta subunit 1)
- kcnab2 (potassium channel, voltage gated subfamily A regulatory beta subunit 2)
- kcnab3 (potassium channel, voltage gated subfamily A regulatory beta subunit 3)
- kcnb1 (potassium channel, voltage gated Shab related subfamily B, member 1)
- kcnb2 (potassium channel, voltage gated Shab related subfamily B, member 2)
- kcnc1 (potassium channel, voltage gated Shaw related subfamily C, member 1)
- kcnc2 (potassium channel, voltage gated Shaw related subfamily C, member 2)
- kcnc4 (potassium channel, voltage gated Shaw related subfamily C, member 4)
- kcnd1 (potassium channel, voltage gated Shal related subfamily D, member 1)
- kcnd2 (potassium channel, voltage gated Shal related subfamily D, member 2)
- kcnd3 (potassium channel, voltage gated Shal related subfamily D, member 3)
- kcne2 (potassium channel, voltage gated subfamily E regulatory beta subunit 2)
- kcnf1 (potassium channel, voltage gated modifier subfamily F, member 1)
- kcng1 (potassium channel, voltage gated modifier subfamily G, member 1)
- kcng2 (potassium channel, voltage gated modifier subfamily G, member 2)
- kcng3 (potassium channel, voltage gated modifier subfamily G, member 3)
- kcng4 (potassium channel, voltage gated modifier subfamily G, member 4)
- kcnh1 (potassium voltage-gated channel subfamily H member 1)
- kcnh2 (potassium channel, voltage gated eag related subfamily H, member 2)
- kcnh3 (potassium channel, voltage gated eag related subfamily H, member 3)
- kcnh4 (potassium channel, voltage gated eag related subfamily H, member 4)
- kcnh5 (potassium voltage-gated channel subfamily H member 5)
- kcnh6 (potassium channel, voltage gated eag related subfamily H, member 6)
- kcnh7 (potassium voltage-gated channel subfamily H member 7)
- kcnh8 (potassium channel, voltage gated eag related subfamily H, member 8)
- kcnj1 (potassium inwardly rectifying channel subfamily J member 1)
- kcnj10 (potassium inwardly rectifying channel subfamily J member 10)
- kcnj11 (potassium inwardly rectifying channel subfamily J member 11)
- kcnj12 (potassium inwardly rectifying channel subfamily J member 12)
- kcnj13 (potassium inwardly rectifying channel subfamily J member 13)
- kcnj14 (potassium inwardly rectifying channel subfamily J member 14)
- kcnj15 (potassium inwardly rectifying channel subfamily J member 15)
- kcnj16 (potassium inwardly rectifying channel subfamily J member 16)
- kcnj2 (potassium inwardly rectifying channel subfamily J member 2)
- kcnj20 (potassium inwardly rectifying channel subfamily J member 20)
- kcnj22 (potassium inwardly rectifying channel subfamily J member 22 (provisonal))
- kcnj3 (potassium inwardly rectifying channel subfamily J member 3)
- kcnj4 (potassium inwardly rectifying channel subfamily J member 4)
- kcnj5 (potassium inwardly rectifying channel subfamily J member 5)
- kcnj6 (potassium inwardly rectifying channel subfamily J member 6)
- kcnj8 (potassium inwardly rectifying channel subfamily J member 8)
- kcnj9 (potassium inwardly rectifying channel subfamily J member 9)
- kcnma1 (potassium calcium-activated channel subfamily M alpha 1)
- kcnn1 (potassium channel, calcium activated intermediate/small conductance subfamily N alpha, member 1)
- kcnn2 (potassium channel, calcium activated intermediate/small conductance subfamily N alpha, member 2)
- kcnn3 (potassium calcium-activated channel subfamily N member 3)
- kcnn4 (potassium channel, calcium activated intermediate/small conductance subfamily N alpha, member 4)
- kcnq1 (potassium channel, voltage gated KQT-like subfamily Q, member 1)
- kcnq2 (potassium channel, voltage gated KQT-like subfamily Q, member 2)
- kcnq3 (potassium voltage-gated channel subfamily Q member 3)
- kcnq4 (potassium channel, voltage gated KQT-like subfamily Q, member 4)
- kcnq5 (potassium channel, voltage gated KQT-like subfamily Q, member 5)
- kcns1 (potassium voltage-gated channel, modifier subfamily S, member 1)
- kcns2 (potassium voltage-gated channel modifier subfamily S member 2)
- kcns3 (potassium voltage-gated channel, modifier subfamily S, member 3)
- kcnt1 (potassium channel, sodium activated subfamily T, member 1)
- kcnt2 (potassium channel, sodium activated subfamily T, member 2)
- kcnt2l (potassium channel, sodium activated subfamily T, member 2 like)
- kcnv1 (potassium channel, voltage gated modifier subfamily V, member 1)
- kcnv2 (potassium channel, voltage gated modifier subfamily V, member 2)
- LOC100492237 (potassium voltage-gated channel subfamily H member 8)
- LOC100492908 (potassium voltage-gated channel subfamily KQT member 1)
- LOC100494007 (potassium voltage-gated channel subfamily V member 2)
- LOC100495085 (G protein-activated inward rectifier potassium channel 3)
- LOC100497714 (potassium voltage-gated channel subfamily C member 1)
- LOC101730557 (small conductance calcium-activated potassium channel protein 3)
- LOC108644721 (ATP-sensitive inward rectifier potassium channel 12-like)

Genes annotated directly: acts upstream of or within, IEA | involved in, IBA (4):
kcnmb4 kcnmb2 kcnmb3 kcnmb1

Further genes annotated to more specific terms (50):
- slc9a5 (solute carrier family 9 member A5)
- LOC100492899
- kcnk6 (potassium channel, two pore domain subfamily K, member 6)
- kcne1 (potassium channel, voltage gated subfamily E regulatory beta subunit 1)
- kcnk1 (potassium channel, two pore domain subfamily K, member 1)
- LOC100489771
- slc9a8 (solute carrier family 9 member 8)
- slc12a4 (solute carrier family 12 (potassium/chloride transporter), member 4)
- kcnk15 (potassium channel, two pore domain subfamily K, member 15)
- hcn4 (hyperpolarization activated cyclic nucleotide gated potassium channel 4)
- kcnk5 (potassium channel, two pore domain subfamily K, member 5)
- kcnk18 (potassium channel, two pore domain subfamily K, member 18)
- XB5727110 (potassium two pore domain channel subfamily K member 16)
- lrrc38 (leucine rich repeat containing 38)
- LOC101731658
- slc9a3 (solute carrier family 9 member A3)
- slc12a3l (solute carrier family 12 member 3 like)
- slc9a7 (solute carrier family 9 member A7)
- kcnk9 (potassium channel, two pore domain subfamily K, member 9)
- kcnk4 (potassium channel, two pore domain subfamily K, member 4)
- pkd2l1 (polycystic kidney disease 2-like 1)
- slc9a9 (solute carrier family 9, subfamily A (NHE9, cation proton antiporter 9), member 9)
- slc9a1 (solute carrier family 9 member 1)
- lrtm2 (leucine-rich repeats and transmembrane domains 2)
- kcnk12 (potassium channel, two pore domain subfamily K, member 12)
- kcnk13 (potassium channel, two pore domain subfamily K, member 13)
- LOC100498108 (solute carrier family 12 member 9)
- slc9a2 (solute carrier family 9 member A2)
- kcnk16 (potassium channel, two pore domain subfamily K, member 16)
- rhbdf1 (rhomboid 5 homolog 1)
- lrrc52 (leucine rich repeat containing 52)
- tmem38b (transmembrane protein 38B)
- slc12a3 (solute carrier family 12 member 3)
- kcnk10 (potassium channel, two pore domain subfamily K, member 10)
- slc12a9 (solute carrier family 12, member 9)
- tmem38a (transmembrane protein 38A)
- slc12a1 (solute carrier family 12 member 1)
- LOC116410223
- pkd2 (polycystin 2, transient receptor potential cation channel)
- slc12a2 (solute carrier family 12 member 2)
- slc9a4 (solute carrier family 9 member A4)
- slc12a8 (solute carrier family 12, member 8)
- kcnk3 (potassium channel, two pore domain subfamily K, member 3)
- slc9d1 (solute carrier family 9 member D1)
- kcnk7 (potassium channel, two pore domain subfamily K, member 7)
- slc12a6 (solute carrier family 12 member 6)
- kcnk2 (potassium channel, two pore domain subfamily K, member 2)
- slc9a6 (solute carrier family 9, subfamily A (NHE6, cation proton antiporter 6), member 6)
- slc9a2l (solute carrier family 9 member A2 like)
- abcb8 (ATP binding cassette subfamily B member 8)

Identifier: GO:0006813
Synonyms: cellular potassium ion transport
Parent terms: is a metal ion transport
Child terms with annotated genes: potassium ion transmembrane transport (129)
